ERG (ETS transcription factor ERG)
Homo sapiens, ChEA3 tissue library, hematopoietic

Content: genes co-expressed with the factor in samples of this tissue

Co-expressed genes (300):
DEFA11P, AC005040.3, EDA2R, ARID5B, RP11-274B21.12, OR2AT1P, ZNF271P, ZNF570, RP11-241I20.4, OR1S1, PTCHD3P1, RP11-1166P10.8, RP11-368M16.6, RP11-140L24.3, VIPAS39, ZNF891, ANKRD33B, RMI1, TMOD2, DCK, ATPAF1, SSBP2, HMHB1, SH2D4B, AC004938.5,
OPALIN, KLHL6, RP11-55J15.2, ALPG, DEMA1, TXNP7, IGHVIII-82, ALPI, MTND4LP7, KIF25, MTND3P23, FECHP1, MTND4P15, CNTNAP5, HMGB1P8, SUFU, RABIF, IPMK, PAEP, B3GAT2, EIF2B5, RP11-567O18.1, SOCS6, COPB2, APOBEC3F,
EIF4E3, MKRN9P, TMEM243, PTTG3P, ARR3, UGT8, SETX, AC090958.5, HPS4, MTRF1, EEF2K, MSTN, GALNT11, DRC3, CTD-2509G16.1, ALDH5A1, ATPAF2, TNFRSF25, ZNF84, NPHP1, MEP1B, LRRFIP1P1, MKLN1, LUZP2, SRSF10P1,
PRELID3A, NT5C2, RAB39A, CHD2, AC104389.32, ADIPOR1P2, RP11-793H13.12, CLOCK, OR1S2, B4GALT4, ANKRD7, GLP1R, ALG12, RPL37P10, PLA2G10, KAZALD1, GRAMD2A, CPT2, ARHGEF4, RP11-927P21.5, CFTR, ERO1B, CDKL3, RP11-360D2.1, AOX2P,
DGKE, PRORY, DAGLB, TSPY14P, TCF23, DNAJC18, TFAP4, HSD17B11, GRIK4, NDUFAF6, AC138744.2, ACOXL, Z97634.3, TMEM217, IPO5P1, TMEM106A, IQANK1, RP11-483G21.3, LRRC74BNL, DNMT3L, DET1, MDM4, DPF1, FOXO1, TMEM255B,
UGT1A1, ZC3H6, HSD17B13, SYP, RGL3, YWHAQP5, ADAM29, RP11-274B21.3, CRIPTO3, NAT9, COG7, DRC8, RIMKLB, TAC4, IQCN, MOGAT3, FMO3, SLC4A5, INPP5B, TPM3P6, TNRC6B, RP11-213G2.3, TMEM191C, IBA57, PAN3,
RP11-125H8.1, KIAA0040, OR13I1P, LCORL, PDIA3P1, RP5-874C20.8, PSMD10P2, RP11-115D7.3, KIF19, RP11-123C21.2, ZNF827, CDON, NPFFR2, BMP7, GTF2F2P1, ALPP, ANKRD10, ODAD1, SLC6A4, TEDDM1, TMED11P, VSIG10, TOP2B, C6orf58, GS1-124K5.9,
UBE2W, SNAP47, KLC3, RMDN3, REG1CP, FSAF1, NPFFR1, AC008074.1, BPHL, VDAC1P6, CYP2B7P, SPSB4, TTC22, NCOA3, RFC2, ARHGDIG, SLC29A4P1, RP11-295H24.3, RP11-1021N1.1, RNF207, HACE1, MACROD2, RP11-597G23.1, RPL7P31, RBM17P1,
PIPOX, NDN, GSTT4, COLEC11, TRPV3, SARDH, DPPA3, SLC7A14, RTRAF, FOXP2, ETNPPL, TRAF6, GRK7, RP11-611O2.3, MYH7B, ZDHHC8BP, UBE2Q2P12, FGD5P1, HERC2P8, NDE1P2, WSB1, CORIN, C1QTNF2, RSPH10B2, RMND5B,
KCNB1, VSTM4, HERC2P5, SMIM22, HACD1, CPEB3, EBF1, SHOC1, NR6A1, RP1-296G17.3, UNC45B, DRAXIN, LPP, CTD-2179L22.1, AC074019.2, TIGD4, KLB, RP11-15G8.1, AOX3P, SPDYA, RP11-75L1.2, RP13-104F24.1, RGPD5, MCOLN3, EXOC3L4,
RP11-492D6.3, ZNF233, KIRREL3, NPTXR, SERF1A, FCSK, FFAR1, TBXA2R, RSPH3, RP11-126D17.1, EXOSC9, WBP2NL, KRT15, RSPH10B, KCTD19, PCBD2, SV2C, P2RX5-TAX1BP3, A1BG, PPP5D1P, MTND4P30, MYO18A, RP1-76C18.1, SLC52A1, CLDN4,
TTYH1, PLG, RNF180, ZNF283, SLC30A2, LHFPL5, RP11-209M4.1, ABCB5, RERG, TRDMT1, WDR93, MIER1, CCDC40, LGSN, KCNC4, VPREB3, LRRC74B, COX6B1P1, ALDH1L1, HRH4, BCRP2, GINM1, CDC42P3, TMEM130, ZNF442
